RGR (Homo sapiens): relations recorded in curated interaction databases

RGR interacts with ADRB2 (IntAct/BioGRID) [PMID 28298427]; BAG6 (IntAct) [PMID 32814053]; CASP6 (IntAct) [PMID 32814053]; CCK (IntAct) [PMID 32814053]; CCR2 (IntAct/BioGRID) [PMID 28298427]; CHAT (IntAct) [PMID 32814053]; COQ8A (IntAct) [PMID 32814053]; CRYAA (IntAct) [PMID 32814053]; DMWD (IntAct) [PMID 32814053]; DNALI1 (IntAct) [PMID 32814053]; DUSP14 (BioGRID) [PMID 33961781]; F2RL1 (IntAct/BioGRID) [PMID 28298427]; FGFR3 (IntAct) [PMID 32814053]; GRIN2C (IntAct) [PMID 32814053]; GSN (IntAct) [PMID 32814053]; H2AC20 (BioGRID) [PMID 33961781]; HIP1 (IntAct) [PMID 32814053]; KIFBP (IntAct/BioGRID/HPRD) [PMID 16189514]; KLF11 (IntAct) [PMID 32814053]; KLK6 (IntAct) [PMID 32814053]; LAMP2 (IntAct) [PMID 32814053]; LRRC15 (BioGRID) [PMID 33961781]; NUP58 (IntAct) [PMID 32814053]; RAN (IntAct) [PMID 32814053]; RDH5 (HPRD) [PMID 11274198].
RGR interacts with SELENBP1 (BioGRID) [PMID 33961781]; SPRED1 (IntAct) [PMID 32814053]; TRIM55 (BioGRID) [PMID 31391242]; TRIM63 (BioGRID) [PMID 31391242]; TSC1 (IntAct) [PMID 32814053]; UBQLN1 (IntAct) [PMID 32814053].